Increased Cardiac Stroke Volume MP:0011951
Mus musculus, Enrichr library MGI Mammalian Phenotype Level 4 2024

Set type: genes associated with a phenotype
Resource: http://www.informatics.jax.org/

Genes (21):
Abcc9, Hycc1, Eln, Dzip1, Psd3, Apoe, Ckmt2, Rsad2, Tnnc1, Pla2g2e, Egfr, Fam53b, Pdgfc, Hells, Grem2, Gdf11, Lztr1, Raf1, Atp6ap2, Lep, Akap12
